GO term: tRNA-specific adenosine deaminase activity
Species: Drosophila melanogaster
Database: Gene Ontology annotations
Description: Catalysis of the reaction: adenosine + H2O = inosine + NH4+, in a tRNA molecule.
Identifier: GO:0008251
Synonyms: tRNA-adenosine deaminase activity
Parent terms: is a adenosine deaminase activity; is a catalytic activity, acting on a tRNA
Child terms with annotated genes: tRNA-specific adenosine-37 deaminase activity (1); tRNA-specific adenosine-34 deaminase activity (1)
Aspect: molecular function
Evidence codes: IBA biological aspect of ancestor

Genes annotated directly (2):
- Adar (Adenosine deaminase acting on RNA): enables, IBA
- Adat1 (Adenosine deaminase, tRNA-specific 1): enables, IBA

Further genes annotated to more specific terms (1):
- CG5292 (uncharacterized protein)
